protein kinase activator activity (GO:0030295)
Caenorhabditis elegans, WormEnrichr library GO Molecular Function GeneRIF Predicted zscore

Set type: genes predicted for the term from their co-expression with genes already linked to it

Genes (200):
afd-1, ain-2, alg-2, arrd-4, asd-1, atf-6, atg-2, bath-9, baz-2, bed-2, bet-1, bet-2, C05A9.2, C05D9.7, C06B8.7, C16H3.3, C35E7.5, C52B9.8, cam-1, cbp-1, ccr-4, cdc-14, cdc-25.2, cdh-4, cdl-1,
ced-11, ced-4, ceh-20, ceh-27, ceh-58, ceh-86, cey-1, chd-3, chd-7, chdp-1, cht-1, citk-1, cnt-2, coh-1, cpt-1, crb-1, csk-1, cst-1, cyd-1, daf-1, dcp-66, ddr-2, dgn-1, din-1, dip-2,
dlg-1, dpy-21, dpy-22, dpy-27, ebax-1, EEED8.15, efl-3, efn-4, egl-27, elks-1, epc-1, epg-7, epn-1, exc-4, eya-1, F08G2.7, F09C8.2, F13C5.2, F14B4.1, F20C5.6, F26F12.3, F31A3.5, F33E2.5, F44F1.6, F46H5.4,
F52G3.1, F53B3.5, F59C12.3, fbxc-40, fbxc-51, flcn-1, gei-4, gei-8, gex-2, grdn-1, gsp-2, hbl-1, hil-3, his-24, hmg-1.1, hmg-1.2, hmg-11, hmp-1, hmr-1, hpk-1, hrpa-1, hrpr-1, htz-1, igcm-3, inx-3,
irx-1, K10C3.4, kal-1, ldb-1, let-19, let-418, let-526, let-607, lgl-1, lin-59, lin-66, lron-11, lsy-12, lsy-22, mab-20, mbk-2, mec-8, mel-11, mep-1, mig-10, mig-13, mig-38, miz-1, mnp-1, mtm-3,
myrf-2, nhr-20, nlr-1, nosr-1, nova-1, nra-3, nrd-1, nsy-1, nurf-1, panl-3, pbrm-1, pha-4, pis-1, pkn-1, pqn-15, pqn-21, pqn-41, pqn-65, pqn-80, pqn-87, ptp-3, pxd-1, pygo-1, R02D5.1, R04E5.8,
rbr-2, rho-1, sam-10, sax-3, scd-1, sdn-1, set-16, set-19, set-26, sex-1, skr-21, sli-1, sop-2, sor-1, spat-3, spc-1, src-1, sto-1, sup-26, sup-37, sur-2, swan-2, swsn-1, swsn-3, swsn-4,
swsn-7, syd-2, T09B4.5, T24B8.3, T26C12.3, tam-1, tcl-2, ten-1, tol-1, tres-1, unc-34, unc-40, unc-84, vab-1, vav-1, wnk-1, xpo-1, Y39G10AR.11, Y49A10A.2, Y82E9BR.17, zfp-1, zip-7, ZK1053.4, ZK484.3, ztf-6
